# glucose mediated signaling pathway (GO:0010255)

Organism: Homo sapiens
Source: miEAA, GO Annotations indirect mature

microRNAs (28):
- hsa-miR-196a-5p
- hsa-miR-16-5p
- hsa-miR-10a-5p
- hsa-miR-1322
- hsa-miR-660-3p
- hsa-miR-5196-3p
- hsa-miR-6881-3p
- hsa-miR-937-5p
- hsa-miR-3124-3p
- hsa-miR-4747-5p
- hsa-miR-493-3p
- hsa-miR-8081
- hsa-miR-5193
- hsa-miR-5196-5p
- hsa-miR-6894-3p
- hsa-miR-627-5p
- hsa-miR-3692-3p
- hsa-miR-130b-5p
- hsa-miR-877-3p
- hsa-miR-4474-3p
- hsa-miR-9500
- hsa-miR-4643
- hsa-miR-195-5p
- hsa-miR-644a
- hsa-miR-4785
- hsa-miR-4763-5p
- hsa-miR-8485
- hsa-miR-18a-3p
